Organism: Xenopus laevis
Source: Gene Ontology annotations
Aspect: molecular function
Evidence codes: IEA electronic annotation; ISS sequence or structural similarity

Genes annotated directly (2):
- azin1.L (antizyme inhibitor 1 L homeolog): enables, IEA
- azin2.S (antizyme inhibitor 2 S homeolog): enables, ISS

GO term: ornithine decarboxylase activator activity
Binds to and increases ornithine decarboxylase activity.
Identifier: GO:0042978
Parent terms: is a enzyme activator activity; is a ornithine decarboxylase regulator activity
